20077526-TableS3
Homo sapiens, Harmonizome dataset GeneSigDB Published Gene Signatures

Study: PMID:20077526
Link: http://genesigdb.org/genesigdb/signaturedetail.jsp?signatureId=20077526-TableS3
Set type: PubMedID
Association: gene-PubMedID associations by PubMedID of publication reporting gene signature
Measurement: association by data aggregation

Genes (450):
KLRC1, SLC39A4, IDH2, NDRG4, ASPH, HOXA7, TSFM, FDX1, SERPINI1, ANKMY2, GGH, KLF2, MTR, SLC68A1, NUDT4, SSX3, LEPR, SMARCE1, SLC1A3, CPA4, BMAL1, MAN1A2, EDNRA, CASP8, PNKP,
IBA57, CRIM1, PTPN14, CHD7, NFE2L3, TOP1MT, BUB1, PDE7A, SLC52A2, CLIP4, CDC42EP4, SMAD7, FZD3, CENPV, BPNT2, KIAA1671, PCYOX1L, HOXB6, RPS6KA2, ERCC2, CCDC57, CTSC, ARHGAP18, ZBED2, MAN1A1,
TMEM52, MSRB3, EFNA5, MIR24-1, SOX13, HDAC9, ACSM3, MRPL13, GDAP1, ZKSCAN8, RALGAPA2, SLC39A8, EMC2, TEAD3, LTV1, MEIS2, LRATD2, ABHD14A, PABIR1, SDCBP, RAB40B, GALNT5, SUSD2, SYBU, BRD7,
PLAGL2, SMARCA2, MRPL11, ANXA6, MOSPD2, PRKX, MAT2B, AIP, PHF10, ARHGEF19, MAP4K4, PIERCE1, SKAP2, RBIS, SHROOM1, TBC1D31, PHLDB2, LMO4, PABIR2, PMEPA1, HOXB3, NUP155, GPM6A, MNS1, LOXL4,
MBOAT1, NLRP4, TXNDC16, SH3PXD2A, NECTIN2, TERF1, HAS3, RAB2A, THBS1, SMAGP, VIRMA, NDUFAF6, PDXP, TFR2, RBCK1, MED30, NABP2, RAB29, MAT2A, SLC2A3, MECOM, SSX2B, PLCB4, MARCKS, EIF4EBP1,
PROSER2, ENY2, RCBTB2, C5orf34, TGFB2, HIVEP3, SKAP1, GRINA, OLFML2A, TBCCD1, MBNL3, SORD, HOMER1, L1CAM, ATP8B3, ACADSB, TYW2, DSC2, SEC14L1, MITF, MTSS1, MOCOS, COL6A1, NECTIN3, JCAD,
TFAP2A, GPR87, JADE1, VSIR, UNK, SEPSECS, EGFR, OXR1, MSX1, TMEM68, CDKL3, LIF, CPT1C, TMEM131L, CCN3, FOXO1, PEG10, FBXO6, TGS1, DCLK1, MAML2, UQCRB, TUBBP5, FAM13A, WDR33,
MBD2, CEP68, OVOL1, ADCY9, FSTL1, UPP1, PSMF1, LOXL2, GEMIN8, CTHRC1, ITPRIPL1, SDR16C5, HDGF, TBL1XR1, USP31, CTDSP2, ERBB3, ZNF280D, TLE1, NPNT, CSPP1, SOCS2, GEM, WLS, TMEM64,
NOL3, KCNK1, BCCIP, GJB2, ATP5IF1, KRT23, HOXB4, MROH1, IGF2, EIF3H, NETO2, GCHFR, SEMA3C, SLC16A14, GAL, BAMBI, ATP6V1C1, AP1S2, RABGAP1L, MAF1, PLEKHF2, SRCAP, DOCK9, SNORD7, NFIA,
KBTBD11, SLC35F5, VTI1A, ZNRF1, TRAPPC2, SEC24A, ARMC9, HCCS, PLAC1, STXBP6, DKK1, C8orf58, SENP3, ARHGEF10L, MREG, ASAP2, MTFR1, RBMS1, OR2A9P, NRG1, DCBLD2, MRPS28, RBM47, PYM1, CHD9,
SLC16A9, TRAPPC4, UBALD2, HOXB8, TWIST1, SPATA20, RAB38, KCTD15, ZBED8, UNC13A, CLN8, LACTB2, ZFYVE28, PLIN2, TMEM218, INTS6, RSF1, SOX9, MECP2, CHCHD7, CALB2, MACROH2A1, EGR1, GABPB2, SKIC3,
PSAT1, COL12A1, ANKRD1, CUX1, NR2F1, PPP1R16A, PWWP3B, CDS1, FKBP7, TPD52L1, PRKCA, GSN, ASMTL, SERTAD3, CPNE1, IRX4, SPTLC1, GSDME, PDLIM5, SYF2, HIBADH, AXIN2, ZIC5, POC1B, SEMA3A,
PPFIBP1, SERPINE1, SLC44A1, STING1, XRCC4, ICAM1, ENC1, EFNA4, CD99P1, PUDP, MAL2, RAB3B, VSNL1, MAMDC2, RIPK2, PDGFC, ZNF805, SYK, GLS, USP4, KLF4, TIAM1, VDR, DUS4L, NCOA2,
NABP1, S100A14, CPS1, TGFBR2, AKAP17A, CDK6, TRIM6, CYP24A1, FARP1, FANCG, HAUS6, PARP8, SFXN1, MB21D2, PRKCH, NEMP1, KDELR3, TFDP1, ITGB8, SULF2, HCFC2, METTL21A, TMEM70, SEC22B, KRTAP2-3,
MRPS14, CA2, HLA-DRA, SSX4B, GRB10, ACSL5, CD58, COCH, PLCL2, LDAH, ZNF197, BLZF1, SIN3A, MAPK1, TGM2, SAMD4A, IER5L, PRDM5, ZDHHC3, PDGFA, LAMTOR5, INF2, CDC42EP2, PPIE, OTUD6B-AS1,
CPEB4, MET, MAP7D3, PCGF2, INPP4B, TPM2, C8orf76, ZNF706, HLA-DRB1, ARHGEF3, CSTA, CAPN6, DST, CRYBG1, PALS1, ABHD12, SNX19, HMGN5, VCAN, CANX, PCYOX1, IP6K2, SATB2, GRHL2, CRACD,
UBR5, SAV1, ZNF83, OSR2, LYN, XYLT2, MYLK, GNAS, TACC2, GLIS3, MID1, INSR, ADGRG6, LAMA5, MCAM, MGST2, ORAI3, GSTT2, TOM1L2, ASCC1, HDIP1, STK39, CD24P4, MBNL2, TCP11L1,
STAMBPL1, STEAP1, ESRP1, SLC16A6, PNPO, SDC1, COL6A3, SLC30A1, OFD1, PRDM15, SLC7A6OS, AMMECR1, COL9A3, FBXO2, KLHL7, HOOK1, CLK4, TM7SF2, PLAU, SHROOM3, CCN2, TMEM38A, THSD4, ITPR1, FBXO8
